OGG1 (Homo sapiens): relations recorded in MSigDB transcription factor motif sets

OGG1 has its expression controlled by ALX1; ATP12A; CUX1; ELK1; ETS1; ETV7; FOXL1; FOXM1; LEF1; MAF; MAZ; NFE2L2; ONECUT1; PAX4; REPIN1; SP1 [PMID 15760895]; STAT5A; STAT5B; TCF4; TRAF4; VSX1; ZIC2.